microRNA set: Regulation of Microtubule Cytoskeleton
Species: Homo sapiens
Database: miEAA, miRPathDB WikiPathways mature

microRNAs (79):
- hsa-miR-21-3p
- hsa-miR-19a-3p
- hsa-miR-6834-3p
- hsa-miR-31-5p
- hsa-miR-125b-5p
- hsa-miR-128-3p
- hsa-miR-7155-3p
- hsa-miR-22-3p
- hsa-miR-34a-5p
- hsa-miR-4720-3p
- hsa-miR-5585-5p
- hsa-miR-4720-5p
- hsa-miR-6722-3p
- hsa-miR-3201
- hsa-miR-494-3p
- hsa-miR-203a-3p
- hsa-miR-519a-3p
- hsa-miR-302a-3p
- hsa-miR-30c-5p
- hsa-miR-185-5p
- hsa-miR-205-5p
- hsa-miR-9-5p
- hsa-miR-29b-3p
- hsa-miR-23b-3p
- hsa-miR-452-5p
- hsa-miR-6074
- hsa-miR-4999-5p
- hsa-miR-3677-5p
- hsa-miR-2467-5p
- hsa-miR-144-5p
- hsa-miR-148a-3p
- hsa-miR-1233-5p
- hsa-miR-1178-5p
- hsa-miR-146a-5p
- hsa-miR-21-5p
- hsa-miR-92a-3p
- hsa-miR-422a
- hsa-miR-126-3p
- hsa-miR-224-5p
- hsa-miR-4791
- hsa-miR-133b
- hsa-miR-365a-3p
- hsa-miR-519b-3p
- hsa-miR-4799-3p
- hsa-miR-182-5p
- hsa-miR-5588-5p
- hsa-miR-155-5p
- hsa-miR-490-5p
- hsa-miR-132-3p
- hsa-miR-323a-3p
- hsa-miR-29a-3p
- hsa-miR-26a-1-3p
- hsa-miR-1909-3p
- hsa-miR-29c-3p
- hsa-miR-106a-5p
- hsa-miR-135a-5p
- hsa-miR-195-5p
- hsa-miR-425-5p
- hsa-miR-4804-3p
- hsa-miR-7158-5p
- hsa-miR-196b-5p
- hsa-miR-519c-3p
- hsa-miR-663a
- hsa-miR-744-5p
- hsa-miR-1246
- hsa-miR-103a-3p
- hsa-miR-15a-5p
- hsa-miR-138-1-3p
- hsa-miR-223-3p
- hsa-miR-376a-5p
- hsa-miR-6778-5p
- hsa-miR-6741-5p
- hsa-miR-3117-5p
- hsa-miR-371b-3p
- hsa-miR-16-5p
- hsa-miR-200a-5p
- hsa-miR-152-3p
- hsa-miR-10b-5p
- hsa-miR-4511
